Gene set: MP:0004268 abnormal optic stalk morphology
Species: Mus musculus
Database: Enrichr library MGI Mammalian Phenotype 2017
Set type: genes associated with a phenotype

Genes (10):
- Casp3 (caspase 3)
- Csnk2a1 (casein kinase 2, alpha 1 polypeptide)
- Gli3 (GLI-Kruppel family member GLI3)
- Hhex (hematopoietically expressed homeobox)
- Mitf (melanogenesis associated transcription factor)
- Nr2e1 (nuclear receptor subfamily 2, group E, member 1)
- Pax2 (paired box 2)
- Slc12a6 (solute carrier family 12, member 6)
- Tfap2a (transcription factor AP-2, alpha)
- Vsx2 (visual system homeobox 2)
